# PMC3141076__F6

Organism: Homo sapiens
Source: Harmonizome dataset PFOCR Pathway Figure Associations 2024
Set type: pathway
Association: protein-pathway associations extracted from figures in published literature
Measurement: association by literature curation

Integrated Expression Profiling and Genome-Wide Analysis of ChREBP Targets Reveals the Dual Role for ChREBP in Glucose-Regulated Gene Expression (Pathway Figure Optical Character Recognition, )

Genes (9):
DCT DGAT2 FASN GAPDH GPD1 MOGAT2 PCK1 PDK2 PKLR

Study: PMC3141076
Link: https://pfocr.wikipathways.org/figures/PMC3141076__F6.html
